ARTN
Homo sapiens, Harmonizome dataset Pathway Commons Protein-Protein Interactions

artemin. The protein encoded by this gene is a member of the glial cell line-derived neurotophic factor (GDNF) family of ligands which are a group of ligands within the TGF-beta superfamily of signaling molecules. GDNFs are unique in having neurotrophic properties and have potential use for gene therapy in neurodegenerative disease. Artemin has been shown in culture to support the survival of a number of peripheral neuron populations and at least one population of dopaminergic CNS neurons. Its role in the PNS and CNS is further substantiated by its expression pattern in the proximity of these neurons. This protein is a ligand for the RET receptor and uses GFR-alpha 3 as a coreceptor. Multiple transcript variants encoding different isoforms have been found for this gene. [provided by RefSeq, Oct 2008] (NCBI Entrez Gene Database, 9048)

Link: http://www.ncbi.nlm.nih.gov/gene/9048
Set type: interacting protein
Association: protein-protein associations from low-throughput or high-throughput protein-protein interaction data
Measurement: association by data aggregation

Genes (1):
GFRA3
